Organism: Homo sapiens
Source: Gene Ontology annotations
Aspect: biological process
Evidence codes: IDA direct assay; IEA electronic annotation

Genes annotated directly (3):
- FOLR2 (folate receptor beta): involved in, IEA
- FOLR3 (folate receptor gamma): involved in, IEA
- FOLR1 (folate receptor alpha): involved in, IDA PMID:14722620

GO term: cellular response to folic acid
Any process that results in a change in state or activity of a cell (in terms of movement, secretion, enzyme production, gene expression, etc.) as a result of a folic acid stimulus.
Identifier: GO:0071231
Synonyms: response to folate; response to vitamin B9
Parent terms: is a response to folic acid; is a cellular response to vitamin; is a cellular response to nitrogen compound; is a cellular response to oxygen-containing compound
